GO term: nucleolar ribonuclease P complex
Species: Candida tropicalis MYA-3404
Database: Gene Ontology annotations
Description: A ribonuclease P complex located in the nucleolus of a eukaryotic cell, where it catalyzes the 5' endonucleolytic cleavage of precursor tRNAs to yield mature tRNAs. Eukaryotic nucleolar ribonuclease P complexes generally contain a single RNA molecule that is necessary but not sufficient for catalysis, and several protein molecules.
Identifier: GO:0005655
Synonyms: nucleolar RNase P complex
Parent terms: is a multimeric ribonuclease P complex; is a nuclear protein-containing complex; part of nucleolus
Aspect: cellular component
Evidence codes: IEA electronic annotation

Genes annotated directly (1):
- POP4 (RNase P/RNase MRP complex subunit): part of, IEA
